Organism: Homo sapiens
Source: MSigDB 2026.2.Hs, GO biological process

Members (51):
- AKAP5 (A-kinase anchoring protein 5)
- AKAP6 (A-kinase anchoring protein 6)
- APP (amyloid beta precursor protein)
- C10orf71 (chromosome 10 open reading frame 71)
- CALCR (calcitonin receptor)
- CAMTA1 (calmodulin binding transcription activator 1)
- CCL3 (C-C motif chemokine ligand 3)
- CCL4 (C-C motif chemokine ligand 4)
- CDH13 (cadherin 13)
- CHERP (calcium homeostasis endoplasmic reticulum protein)
- CHP2 (calcineurin like EF-hand protein 2)
- CIB1 (calcium and integrin binding 1)
- CLEC7A (C-type lectin domain containing 7A)
- EDN1 (endothelin 1)
- EDN2 (endothelin 2)
- GPR62 (G protein-coupled receptor 62)
- GRM5 (glutamate metabotropic receptor 5)
- HAP1 (huntingtin associated protein 1)
- HINT1 (histidine triad nucleotide binding protein 1)
- HTT (huntingtin)
- IAPP (islet amyloid polypeptide)
- IGF1 (insulin like growth factor 1)
- LACRT (lacritin)
- LMCD1 (LIM and cysteine rich domains 1)
- NEUROD2 (neuronal differentiation 2)
- NMUR1 (neuromedin U receptor 1)
- NMUR2 (neuromedin U receptor 2)
- P2RX2 (purinergic receptor P2X 2)
- P2RX3 (purinergic receptor P2X 3)
- P2RX4 (purinergic receptor P2X 4)
- P2RX5 (purinergic receptor P2X 5)
- PCP4 (Purkinje cell protein 4)
- PDGFRA (platelet derived growth factor receptor alpha)
- PDGFRB (platelet derived growth factor receptor beta)
- PLCG2 (phospholipase C gamma 2)
- PPP3CA (protein phosphatase 3 catalytic subunit alpha)
- PPP3CB (protein phosphatase 3 catalytic subunit beta)
- PPP3CC (protein phosphatase 3 catalytic subunit gamma)
- PPP3R1 (protein phosphatase 3 regulatory subunit B, alpha)
- PPP3R2 (protein phosphatase 3 regulatory subunit B, beta)
- PRKACA (protein kinase cAMP-activated catalytic subunit alpha)
- PRNP (prion protein (Kanno blood group))
- PTBP1 (polypyrimidine tract binding protein 1)
- PTPRC (protein tyrosine phosphatase receptor type C)
- PTPRJ (protein tyrosine phosphatase receptor type J)
- RAMP3 (receptor activity modifying protein 3)
- SLC9A1 (solute carrier family 9 member A1)
- SPPL3 (signal peptide peptidase like 3)
- TNF (tumor necrosis factor)
- TRAT1 (T cell receptor associated transmembrane adaptor 1)
- TREM2 (triggering receptor expressed on myeloid cells 2)

Gene list: GOBP_POSITIVE_REGULATION_OF_CALCIUM_MEDIATED_SIGNALING
positive regulation of calcium-mediated signaling
Exact source: GO:0050850
